Organism: Homo sapiens
Source: Harmonizome dataset GO Biological Process Annotations 2025
Set type: biological process
Association: gene-biological process associations from curated gene annotations
Measurement: association by literature curation

Genes (11):
- ABI3 (ABI family member 3)
- ARG2 (arginase 2)
- TP53 (tumor protein p53)
- YPEL3 (yippee like 3)
- CGAS (cyclic GMP-AMP synthase)
- MORC3 (MORC family CW-type zinc finger 3)
- SIRT1 (sirtuin 1)
- HLA-G (major histocompatibility complex, class I, G)
- KIR2DL4 (killer cell immunoglobulin like receptor, two Ig domains and long cytoplasmic tail 4)
- B2M (beta-2-microglobulin)
- EEF1E1 (eukaryotic translation elongation factor 1 epsilon 1)

Gene set: positive regulation of cellular senescence
Any process that activates or increases the frequency, rate or extent of cellular senescence. (Gene Ontology, GO_2000774)
Link: http://amigo.geneontology.org/amigo/term/GO:2000774
